# Choriocarcinoma

Organism: Homo sapiens
Source: Enrichr library DisGeNET
Set type: genes associated with a disease
Resource: https://www.disgenet.org

Genes (299):
SLC2A3, SLC7A5, TNF, PAK1, SLC28A3, PROK1, EGFR, MSTN, ZNF248, MCL1, MAPT, USP7, MIR141, DNASE1, LIF, RFC2, SERPINB2, APRT, EBP, PEG3, ENPEP, CIB2, POU5F1, FGF2, AKIRIN2,
HTC2, CAT, CFLAR, NANOG, TNFRSF1A, BRAF, FGF4, MDM2, PIK3CD, FST, STAT1, SLC5A6, IFNA1, HLA-G, CCR1, ERBB3, MSH3, F8, GJA5, INSL4, FDX1, SGSM3, SLC23A2, HSD3B1, GAPDH,
RETN, ERBB4, FGF7, S100A11, DHFR, CCR5, TBP, ERV3-1, MMP9, CYP4F3, CD274, GH2, SET, CDKN1B, ALPG, CRH, F2R, ABCC1, CD34, GATAD1, PITX2, MARCKS, HM13, MGAT4A, ANGPTL1,
ETS2, STOX1, KRT8, LGALS13, IL1R1, EPCAM, DLX3, PDPN, CFTR, CD9, TACSTD2, CXCR4, ALPP, IL13, FGFR2, GKN1, TERC, PPP1R13B, STIP1, CCL27, ANG, RIMS2, AP5B1, EPHA3, ESR1,
CALCRL, SLC5A5, CYCS, HSD17B1, GPX3, CYP19A1, IL4, CELP, RNU1-4, ACTR1A, JAG1, HLCS, CALCA, ZFP36L2, EDN1, INSR, PKM, DLD, MALAT1, CGB8, TGFA, PLAA, MIR34A, PAX8, CXCL8,
IL6, DKK1, CASP8, TP53BP2, PHB2, HSPA5, SQSTM1, CYP1B1, SLC3A2, TMED2, SLC2A14, GH1, MAN2A1, OPN1SW, PARD6A, LINC00261, CLIC1, EDNRA, DIO2, ABCB6, OLR1, GNRHR, CAV1, TEAD1, ZNHIT2,
MDM4, ATHS, PDGFA, PYROXD1, DOC2A, H19, ADM, WDR48, PIK3CB, KIF7, HPSE, MIR503HG, PTN, PGF, ODC1, IL11, PSCA, SUGP1, PAEP, MGAT3, HSPB1, LGALS1, NOP53, SLPI, HSPA4,
PIK3CA, EZR, NLRP7, LEP, DNMT1, MMP2, APOBEC2, TIMP2, CUL7, HIF1A, VEGFA, BRMS1, CCND2, IMMP1L, IFNA13, CGB5, FLT1, ARHGEF5, RXRA, PIK3CG, C1QL1, ASCL2, CGA, EGF, TP63,
AGT, ENG, EDNRB, CSH1, CD1D, TIMP1, BBC3, PGR, OXT, HLA-E, DLX4, PAK2, AHR, CDKN1C, GUCA1A, FGF8, MUC1, RORA, PPARG, HSPB2, TFAP2A, HSPB3, CD44, NR2F2, SLC22A3,
CHST3, MCM8, CASP10, HTR2A, DAB2, TP53, HIC1, ERVW-1, ARFRP1, HSD17B7, PDGFRB, APC, ASRGL1, ANXA5, ABO, GCM1, JAK2, MGAT4B, CALB1, LINC00629, KRT19, CGB3, MIR199B, STARD7, RPS6KA3,
LNPEP, STAT3, IGHV1-12, CSF1R, FGFR1, NR6A1, CDC123, CCL2, PDLIM3, CUL1, TERT, CSNK1D, IGF2, ATRNL1, CYP2B6, CSF3, VDR, PLIN2, HLA-A, SDHC, SPATA9, HMOX1, IFIT3, COIL, JMJD6,
BDNF, CSH2, HMBS, CCNB1, ZBTB7A, HSD11B2, ABCG2, IFNG, TIMP3, ADA, KISS1R, KDR, B2M, TGFB1, LCN2, CIITA, KRT18, HSD17B13, TFPI2, SRSF1, NAT10, IGF2BP1, CYP11A1, RIN2
